# PD224403

Organism: Homo sapiens
Source: Probes & Drugs

Targets (4):
- JAK3 (Janus kinase 3): covalent; biochemical pActivity 8.18
- MAP2K4 (mitogen-activated protein kinase kinase 4): covalent; biochemical pActivity 6.55
- MELK (maternal embryonic leucine zipper kinase): covalent; biochemical pActivity 7.59
- RPS6KA3 (ribosomal protein S6 kinase A3): covalent; biochemical pActivity 6.4
